Organism: Mus musculus
Source: Mouse Genome Informatics, Mammalian Phenotype annotations of single-gene genotypes

Genes whose perturbation gives this phenotype (100):
- Sidt2 (SID1 transmembrane family, member 2): Sidt2<em1(IMPC)Wtsi>/Sidt2<em1(IMPC)Wtsi>
- Sik3 (SIK family kinase 3): Sik3<tm1a(EUCOMM)Hmgu>/Sik3<tm1a(EUCOMM)Hmgu>
- Pfn1 (profilin 1): Pfn1<tm1a(EUCOMM)Wtsi>/Pfn1<+>
- Abcb11 (ATP-binding cassette, sub-family B member 11): Abcb11<tm1b(EUCOMM)Hmgu>/Abcb11<+>
- Tbc1d22a (TBC1 domain family, member 22a): Tbc1d22a<tm1b(KOMP)Wtsi>/Tbc1d22a<tm1b(KOMP)Wtsi>
- Gja8 (gap junction protein, alpha 8): Gja8<tm1b(EUCOMM)Hmgu>/Gja8<tm1b(EUCOMM)Hmgu>
- Lepr (leptin receptor): Lepr<tm1b(EUCOMM)Wtsi>/Lepr<tm1b(EUCOMM)Wtsi>
- Barx2 (BarH-like homeobox 2): Barx2<tm1b(EUCOMM)Hmgu>/Barx2<tm1b(EUCOMM)Hmgu>
- Mllt3 (myeloid/lymphoid or mixed-lineage leukemia; translocated to, 3): Mllt3<tm1b(EUCOMM)Hmgu>/Mllt3<+>
- Herc1 (HECT and RLD domain containing E3 ubiquitin protein ligase family member 1): Herc1<em3(IMPC)Wtsi>/Herc1<em3(IMPC)Wtsi>
- Pcsk2 (proprotein convertase subtilisin/kexin type 2): Pcsk2<em1(IMPC)H>/Pcsk2<em1(IMPC)H>
- Mug1 (murinoglobulin 1): Mug1<tm1Vln>/Mug1<tm1Vln> PMID:10487856
- Daam2 (dishevelled associated activator of morphogenesis 2): Daam2<tm1b(KOMP)Wtsi>/Daam2<tm1b(KOMP)Wtsi>
- Pdzd8 (PDZ domain containing 8): Pdzd8<tm1b(EUCOMM)Wtsi>/Pdzd8<tm1b(EUCOMM)Wtsi>
- Jmjd7 (jumonji domain containing 7): Jmjd7<em1(IMPC)Wtsi>/Jmjd7<em1(IMPC)Wtsi>
- Prdm4 (PR domain containing 4): Prdm4<tm1b(EUCOMM)Hmgu>/Prdm4<tm1b(EUCOMM)Hmgu>
- Zfp341 (zinc finger protein 341): Zfp341<tm1a(KOMP)Wtsi>/Zfp341<tm1a(KOMP)Wtsi>
- Gnao1 (guanine nucleotide binding protein, alpha O): Gnao1<tm1b(EUCOMM)Hmgu>/Gnao1<+>
- Arhgef18 (Rho/Rac guanine nucleotide exchange factor 18): Arhgef18<tm1b(KOMP)Mbp>/Arhgef18<+>
- Capn12 (calpain 12): Capn12<tm1b(EUCOMM)Hmgu>/Capn12<tm1b(EUCOMM)Hmgu>
- Pak2 (p21 (RAC1) activated kinase 2): Pak2<em1(IMPC)H>/Pak2<+>
- Ints9 (integrator complex subunit 9): Ints9<tm1b(KOMP)Wtsi>/Ints9<+>
- Ide (insulin degrading enzyme): Ide<tm1a(EUCOMM)Wtsi>/Ide<tm1a(EUCOMM)Wtsi>
- Chic2 (cysteine-rich hydrophobic domain 2): Chic2<tm1b(EUCOMM)Wtsi>/Chic2<+>
- Prrt2 (proline-rich transmembrane protein 2): Prrt2<tm1a(KOMP)Wtsi>/Prrt2<tm1a(KOMP)Wtsi>
- Ncf4 (neutrophil cytosolic factor 4): Ncf4<tm1b(KOMP)Wtsi>/Ncf4<tm1b(KOMP)Wtsi>
- Kcnj6 (potassium inwardly-rectifying channel, subfamily J, member 6): Kcnj6<em1(IMPC)H>/Kcnj6<em1(IMPC)H>
- Gatm (glycine amidinotransferase (L-arginine:glycine amidinotransferase)): Gatm<tm1b(KOMP)Wtsi>/Gatm<tm1b(KOMP)Wtsi>
- Emcn (endomucin): Emcn<em1(IMPC)Wtsi>/Emcn<em1(IMPC)Wtsi>
- Slc29a3 (solute carrier family 29 (nucleoside transporters), member 3): Slc29a3<em1(IMPC)Wtsi>/Slc29a3<em1(IMPC)Wtsi>
- Firrm (FIGNL1 interacting regulator of recombination and mitosis): Firrm<tm1b(EUCOMM)Hmgu>/Firrm<+>
- Cib3 (calcium and integrin binding family member 3): Cib3<em1(IMPC)H>/Cib3<em1(IMPC)H>
- Lrba (LPS-responsive beige-like anchor): Lrba<em1(IMPC)Wtsi>/Lrba<em1(IMPC)Wtsi>
- Ampd2 (adenosine monophosphate deaminase 2): Ampd2<tm1b(EUCOMM)Hmgu>/Ampd2<tm1b(EUCOMM)Hmgu>
- Ap4e1 (adaptor-related protein complex AP-4, epsilon 1): Ap4e1<tm1b(KOMP)Wtsi>/Ap4e1<tm1b(KOMP)Wtsi>
- Atp5mk (ATP synthase membrane subunit k): Atp5mk<tm1b(EUCOMM)Wtsi>/Atp5mk<tm1b(EUCOMM)Wtsi>
- Col4a5 (collagen, type IV, alpha 5): Col4a5<tm1b(EUCOMM)Wtsi>/Y; Col4a5<tm1b(EUCOMM)Wtsi>/Col4a5<tm1b(EUCOMM)Wtsi>
- Erlin2 (ER lipid raft associated 2): Erlin2<tm1a(EUCOMM)Wtsi>/Erlin2<tm1a(EUCOMM)Wtsi>
- Vps13c (vacuolar protein sorting 13C): Vps13c<tm1b(EUCOMM)Hmgu>/Vps13c<tm1b(EUCOMM)Hmgu>
- Rnf157 (ring finger protein 157): Rnf157<tm1b(EUCOMM)Wtsi>/Rnf157<tm1b(EUCOMM)Wtsi>
- Cog6 (component of oligomeric golgi complex 6): Cog6<tm1a(EUCOMM)Wtsi>/Cog6<tm1a(EUCOMM)Wtsi>
- Daam1 (dishevelled associated activator of morphogenesis 1): Daam1<tm1b(EUCOMM)Hmgu>/Daam1<+>
- Cd1d1 (CD1d1 antigen): Cd1d1<em1(IMPC)H>/Cd1d1<em1(IMPC)H>
- Tmem127 (transmembrane protein 127): Tmem127<tm1(KOMP)Wtsi>/Tmem127<tm1(KOMP)Wtsi>
- Wfdc2 (WAP four-disulfide core domain 2): Wfdc2<em1(IMPC)H>/Wfdc2<+>
- Itsn1 (intersectin 1 (SH3 domain protein 1A)): Itsn1<em1(IMPC)H>/Itsn1<em1(IMPC)H>
- Ncaph2 (non-SMC condensin II complex, subunit H2): Ncaph2<tm1a(EUCOMM)Wtsi>/Ncaph2<+>
- Alms1 (ALMS1, centrosome and basal body associated): Alms1<tm1b(EUCOMM)Hmgu>/Alms1<tm1b(EUCOMM)Hmgu>
- Glra2 (glycine receptor, alpha 2 subunit): Glra2<tm1b(KOMP)Wtsi>/Y
- Tram2 (translocating chain-associating membrane protein 2): Tram2<tm1a(KOMP)Wtsi>/Tram2<tm1a(KOMP)Wtsi>
- Ankhd1 (ankyrin repeat and KH domain containing 1): Ankhd1<tm1a(KOMP)Wtsi>/Ankhd1<tm1a(KOMP)Wtsi>
- Retreg3 (reticulophagy regulator family member 3): Retreg3<tm2b(EUCOMM)Wtsi>/Retreg3<tm2b(EUCOMM)Wtsi>
- Cibar1 (CBY1 interacting BAR domain containing 1): Cibar1<tm1b(KOMP)Wtsi>/Cibar1<tm1b(KOMP)Wtsi>
- Cbx6 (chromobox 6): Cbx6<tm1a(EUCOMM)Wtsi>/Cbx6<tm1a(EUCOMM)Wtsi>
- Gria1 (glutamate receptor, ionotropic, AMPA1 (alpha 1)): Gria1<em1(IMPC)Hmgu>/Gria1<em1(IMPC)Hmgu>
- Nrxn1 (neurexin I): Nrxn1<tm1b(KOMP)Wtsi>/Nrxn1<+>
- Epg5 (ectopic P-granules 5 autophagy tethering factor): Epg5<em1(IMPC)H>/Epg5<em1(IMPC)H>
- Elovl6 (ELOVL fatty acid elongase 6): Elovl6<tm1b(EUCOMM)Hmgu>/Elovl6<tm1b(EUCOMM)Hmgu>
- Snca (synuclein, alpha): Snca<em1(IMPC)H>/Snca<em1(IMPC)H>
- Shmt1 (serine hydroxymethyltransferase 1 (soluble)): Shmt1<tm1b(KOMP)Wtsi>/Shmt1<tm1b(KOMP)Wtsi>
- Man2a1 (mannosidase 2, alpha 1): Man2a1<em1(IMPC)Hmgu>/Man2a1<em1(IMPC)Hmgu>
- Bach2 (BTB and CNC homology, basic leucine zipper transcription factor 2): Bach2<tm1b(EUCOMM)Wtsi>/Bach2<tm1b(EUCOMM)Wtsi>
- Pax5 (paired box 5): Pax5<tm1b(EUCOMM)Wtsi>/Pax5<+>
- Scn4a (sodium channel, voltage-gated, type IV, alpha): Scn4a<tm2b(KOMP)Wtsi>/Scn4a<+>
- Chaf1b (chromatin assembly factor 1, subunit B): Chaf1b<tm1b(EUCOMM)Hmgu>/Chaf1b<+>
- Dnaaf19 (dynein axonemal assembly factor 19): Ccdc103<em4(IMPC)H>/Ccdc103<+>
- Adgrg5 (adhesion G protein-coupled receptor G5): Adgrg5<tm1b(EUCOMM)Wtsi>/Adgrg5<tm1b(EUCOMM)Wtsi>
- Tmprss15 (transmembrane protease, serine 15): Tmprss15<tm1a(KOMP)Wtsi>/Tmprss15<tm1a(KOMP)Wtsi>
- Cyb561 (cytochrome b-561): Cyb561<tm1b(EUCOMM)Wtsi>/Cyb561<tm1b(EUCOMM)Wtsi>; Cyb561<tm1a(EUCOMM)Wtsi>/Cyb561<tm1a(EUCOMM)Wtsi>
- Rbpjl (recombination signal binding protein for immunoglobulin kappa J region-like): Rbpjl<tm1b(KOMP)Wtsi>/Rbpjl<tm1b(KOMP)Wtsi>
- Arhgap30 (Rho GTPase activating protein 30): Arhgap30<tm1a(EUCOMM)Wtsi>/Arhgap30<tm1a(EUCOMM)Wtsi>
- Glt8d2 (glycosyltransferase 8 domain containing 2): Glt8d2<tm1a(KOMP)Wtsi>/Glt8d2<tm1a(KOMP)Wtsi>
- Rap1gap (Rap1 GTPase-activating protein): Rap1gap<em1(IMPC)H>/Rap1gap<em1(IMPC)H>
- Pcsk9 (proprotein convertase subtilisin/kexin type 9): Pcsk9<tm2b(EUCOMM)Hmgu>/Pcsk9<tm2b(EUCOMM)Hmgu>
- Slc25a10 (solute carrier family 25 (mitochondrial carrier, dicarboxylate transporter), member 10): Slc25a10<tm1b(EUCOMM)Wtsi>/Slc25a10<tm1b(EUCOMM)Wtsi>
- Pramel31 (PRAME like 31): Pramel31<tm2b(KOMP)Wtsi>/Pramel31<tm2b(KOMP)Wtsi>
- Ceacam3 (CEA cell adhesion molecule 3): Ceacam3<em1(IMPC)Wtsi>/Ceacam3<em1(IMPC)Wtsi>
- Gba1 (glucosylceramidase beta 1): Gba1<em1(IMPC)H>/Gba1<+>
- Neto2 (neuropilin (NRP) and tolloid (TLL)-like 2): Neto2<em1(IMPC)Hmgu>/Neto2<em1(IMPC)Hmgu>
- Mphosph9 (M-phase phosphoprotein 9): Mphosph9<tm1e.1(EUCOMM)Hmgu>/Mphosph9<tm1e.1(EUCOMM)Hmgu>
- Kctd1 (potassium channel tetramerisation domain containing 1): Kctd1<Mhdahst014>/Kctd1<+> PMID:28818080
- Abcb4 (ATP-binding cassette, sub-family B member 4): Abcb4<em1(IMPC)H>/Abcb4<em1(IMPC)H>
- Cadps2 (Ca2+-dependent activator protein for secretion 2): Cadps2<em1(IMPC)Rbrc>/Cadps2<em1(IMPC)Rbrc>
- Pzp2 (PZP alpha-2-macroglobulin like 2): Pzp<tm1Vln>/Pzp<tm1Vln> PMID:10487856
- Phyh (phytanoyl-CoA hydroxylase): Phyh<tm1Safe>/Phyh<tm1Safe> PMID:19004801
- Itch (itchy, E3 ubiquitin protein ligase): Itch<tm1b(EUCOMM)Hmgu>/Itch<tm1b(EUCOMM)Hmgu>
- Rnf145 (ring finger protein 145): Rnf145<em1(IMPC)Wtsi>/Rnf145<+>
- Susd6 (sushi domain containing 6): Susd6<tm1b(KOMP)Wtsi>/Susd6<tm1b(KOMP)Wtsi>
- Xdh (xanthine dehydrogenase): Xdh<tm1Fink>/Xdh<tm1Fink> PMID:15528468
- Agl (amylo-1,6-glucosidase, 4-alpha-glucanotransferase): Agl<tm1b(EUCOMM)Wtsi>/Agl<tm1b(EUCOMM)Wtsi>
- Gosr2 (golgi SNAP receptor complex member 2): Gosr2<tm1b(EUCOMM)Hmgu>/Gosr2<+>
- Aqp1 (aquaporin 1): Aqp1<tm1b(EUCOMM)Wtsi>/Aqp1<tm1b(EUCOMM)Wtsi>
- Ccpg1 (cell cycle progression 1): Ccpg1<tm1b(EUCOMM)Hmgu>/Ccpg1<tm1b(EUCOMM)Hmgu>
- Slc16a2 (solute carrier family 16 (monocarboxylic acid transporters), member 2): Slc16a2<tm1a(KOMP)Wtsi>/Slc16a2<tm1a(KOMP)Wtsi>
- Fgf22 (fibroblast growth factor 22): Fgf22<tm1b(EUCOMM)Hmgu>/Fgf22<tm1b(EUCOMM)Hmgu>
- Zmym4 (zinc finger, MYM-type 4): Zmym4<em1(IMPC)Wtsi>/Zmym4<+>
- Cant1 (calcium activated nucleotidase 1): Cant1<tm1b(EUCOMM)Hmgu>/Cant1<+>
- Cpa1 (carboxypeptidase A1, pancreatic): Cpa1<tm1.1Satom>/Cpa1<tm1.1Satom> PMID:30045879
- Rgsc172: Rgsc172/Rgsc172<+>
- Ube2j1 (ubiquitin-conjugating enzyme E2J 1): Ube2j1<tm1.1(NCOM)Mfgc>/Ube2j1<tm1.1(NCOM)Mfgc>

Phenotype: increased circulating amylase level
greater concentration of a group of amylolytic enzymes that cleave starch, glycogen, and related alpha-1,4-glucans in the blood
Identifier: MP:0008806
Synonyms: increased circulating diastase level
Parent terms: is a abnormal circulating amylase level; is a increased circulating enzyme level
